Organism: Candida tropicalis MYA-3404
Source: Gene Ontology annotations
Aspect: biological process
Evidence codes: IEA electronic annotation

Genes annotated directly (3):
- TEM1 (Ras family GTPase): acts upstream of or within, IEA
- GIN4 (protein kinase): acts upstream of or within, IEA
- CDC15 (serine/threonine protein kinase): acts upstream of or within, IEA

GO term: exit from mitosis
The cell cycle transition where a cell leaves M phase and enters a new G1 phase. M phase is the part of the mitotic cell cycle during which mitosis and cytokinesis take place.
Identifier: GO:0010458
Synonyms: exit from mitotic division; mitotic exit
Parent terms: is a mitotic cell cycle phase transition; part of mitotic nuclear division
